# GOMF_SUPEROXIDE_GENERATING_NAD_P_H_OXIDASE_ACTIVITY

Organism: Homo sapiens
Source: MSigDB 2026.2.Hs, GO molecular function

superoxide-generating NAD(P)H oxidase activity

Members (11):
CYBA, CYBB, DUOX1, DUOX2, NCF1, NCF2, NOS3, NOX1, NOX3, NOX4, NOX5

Exact source: GO:0016175
